Organism: Xenopus laevis
Source: Gene Ontology annotations
Aspect: biological process
Evidence codes: IEA electronic annotation

Genes annotated directly: acts upstream of or within, IEA (7):
XB5796436.L, mgst2.S, mgst3.S, alox5ap.L, ltc4s.2.L, alox5ap.S, mgst3.L

GO term: leukotriene metabolic process
The chemical reactions and pathways involving leukotriene, a pharmacologically active substance derived from a polyunsaturated fatty acid, such as arachidonic acid.
Identifier: GO:0006691
Synonyms: leukotriene metabolism
Parent terms: is a icosanoid metabolic process
